# protein localization to Golgi membrane

Organism: Xenopus tropicalis
Source: Gene Ontology annotations
Aspect: biological process
Evidence codes: IBA biological aspect of ancestor; IEA electronic annotation

A process in which a protein is transported to, or maintained in, a location within a Golgi membrane.

Genes annotated directly (3):
- arl5c (ARF like GTPase 5C): acts upstream of or within, IEA | involved in, IBA
- arl5a (ARF like GTPase 5A): acts upstream of or within, IEA | involved in, IBA
- arl5b (ARF like GTPase 5B): acts upstream of or within, IEA | involved in, IBA

Identifier: GO:1903292
Synonyms: protein localisation in Golgi membrane; protein localisation to Golgi membrane; protein localization in Golgi membrane
Parent terms: is a protein localization to Golgi apparatus; is a protein localization to membrane
